GO0090175 regulation of establishment of planar polarity
Mus musculus, miEAA, miRWalk GO mature

microRNAs (4):
- mmu-miR-181a-5p
- mmu-miR-223-3p
- mmu-miR-7b-5p
- mmu-miR-9-5p
